Organism: Homo sapiens
Source: Harmonizome dataset Pathway Commons Protein-Protein Interactions
Set type: interacting protein
Association: protein-protein associations from low-throughput or high-throughput protein-protein interaction data
Measurement: association by data aggregation

Genes (14):
- CAV1 (caveolin 1)
- COPS5 (COP9 signalosome subunit 5)
- EDN1 (endothelin 1)
- EDN3 (endothelin 3)
- GNA11 (G protein subunit alpha 11)
- GNA13 (G protein subunit alpha 13)
- GNA14 (G protein subunit alpha 14)
- GNAQ (G protein subunit alpha q)
- GRK2 (G protein-coupled receptor kinase 2)
- GRK6 (G protein-coupled receptor kinase 6)
- MAPK14 (mitogen-activated protein kinase 14)
- NOS3 (nitric oxide synthase 3)
- SLC9A3 (solute carrier family 9 member A3)
- UBC (ubiquitin C)

Set: EDNRB
endothelin receptor type B. The protein encoded by this gene is a G protein-coupled receptor which activates a phosphatidylinositol-calcium second messenger system. Its ligand, endothelin, consists of a family of three potent vasoactive peptides: ET1, ET2, and ET3. Studies suggest that the multigenic disorder, Hirschsprung disease type 2, is due to mutations in the endothelin receptor type B gene. Alternatively spliced transcript variants encoding different isoforms have been found for this gene. [provided by RefSeq, Jan 2011] (NCBI Entrez Gene Database, 1910)
Link: http://www.ncbi.nlm.nih.gov/gene/1910
